Organism: Homo sapiens
Source: DisGeNET, curated associations
Class: Disease or Syndrome

Associated genes (16):
- TWIST1 (twist family bHLH transcription factor 1): score 0.70; CTD, GENOMICS_ENGLAND, UNIPROT; 3 papers
- ERF (ETS2 repressor factor): score 0.40; CTD; 1 papers
- BMP2 (bone morphogenetic protein 2): score 0.30; CTD; 1 papers
- EFNB1 (ephrin B1): score 0.30; CTD; 1 papers
- EZH2 (enhancer of zeste 2 polycomb repressive complex 2 subunit): score 0.30; CTD; 1 papers
- FGFR1 (fibroblast growth factor receptor 1): score 0.30; CTD; 0 papers
- FGFR2 (fibroblast growth factor receptor 2): score 0.30; CTD; 3 papers
- SMAD6 (SMAD family member 6): score 0.30; CTD; 0 papers
- NELL1 (neural EGFL like 1): score 0.30; CTD; 1 papers
- TCF12 (transcription factor 12): score 0.30; CTD; 1 papers
- ZIC1 (Zic family zinc finger 1): score 0.30; CTD; 0 papers
- BBS9 (Bardet-Biedl syndrome 9): score 0.30; CTD; 1 papers
- IFT122 (intraflagellar transport 122): score 0.30; CTD; 1 papers
- WDR35 (WD repeat domain 35): score 0.30; CTD; 1 papers
- ALX4 (ALX homeobox 4): score 0.30; CTD; 0 papers
- FREM1 (FRAS1 related extracellular matrix 1): score 0.30; CTD; 0 papers

Disease: Craniosynostosis, Type 1
UMLS: C4551902
